abnormal mismatch repair
Mus musculus, Mouse Genome Informatics, Mammalian Phenotype annotations of single-gene genotypes

any functional anomaly in the system that promotes genomic fidelity by repairing base-base mismatches, insertion-deletion loops and heterologies generated during DNA replication and recombination

Identifier: MP:0009797
Synonyms: abnormal long patch mismatch repair system; abnormal mismatch repair, MutL-like pathway; abnormal MMR
Parent terms: is a abnormal DNA repair

Genes whose perturbation gives this phenotype (5):
- Msh3 (mutS homolog 3): Msh3<tm1Rak>/Msh3<tm1Rak> PMID:10706084
- Tdg (thymine DNA glycosylase): Tdg<tm1.1Abc>/Tdg<tm1.1Abc> PMID:21722948
- Msh2 (mutS homolog 2): Msh2<tm1Wed>/Msh2<tm1Wed> PMID:14744764; Msh2<tm2.2Rak>/Msh2<tm2.2Rak> PMID:19931261
- Exo1 (exonuclease 1): Exo1<tm1Wed>/Exo1<tm1Wed> PMID:12629043; Exo1<tm2Wed>/Exo1<tm2Wed> PMID:23754438
- Pms2 (PMS1 homolog2, mismatch repair system component): Pms2<tm1Lisk>/Pms2<tm1Lisk> PMID:7628019; Pms2<tm1.1Wed>/Pms2<tm1.1Wed> PMID:20624957; Pms2<tm1Lisk>/Pms2<tm1Lisk> PMID:20624957
